Organism: Homo sapiens
Source: Harmonizome dataset HPO Gene-Disease Associations
Set type: phenotype
Association: gene-phenotype associations by mapping disease genes to disease phenotypes
Measurement: association by data aggregation

Genes (1266):
SERPINH1, KRT12, NEK2, EYS, MBTPS2, G6PC1, TSPAN12, LETM1, FKBP10, NAGA, ATP1A2, ACOX1, GSN, PEPD, RIPK4, CHRDL1, ROR2, HPS1, NSD2, NOTCH1, AASS, BBS4, RFC2, SLC52A3, BBS2,
COL8A2, ADAMTS17, TUBG1, KCNJ1, NDUFS8, MTFMT, CACNA1A, PLA2G6, FIG4, IFT122, RBBP8, PITX3, MYOC, DIS3L2, GJB4, TTPA, PEX26, LIFR, LRAT, WWOX, ZSWIM6, SEPTIN9, LRP4, ASPA, GJA8,
PROP1, ICOS, LPAR6, CP, TUBB, ARSB, SH3TC2, GJA5, GALNS, ALG13, UBE3A, BBS1, TTC8, ELOVL4, CERS3, GTF2I, SUMF1, COL4A1, BEST1, PEX1, FGFR1, SMARCAL1, IFT43, HMGA2, RAB3GAP2,
KANSL1, PITX2, ERF, WHRN, FGF3, PIGV, POLD1, TAFAZZIN, KIT, ERCC3, GLB1, ACTG1, IGHM, CPLANE1, ADAM9, PTCH1, RIMS1, IQCB1, CEP41, GLI2, MAPK1, TMEM231, FLNB, COL18A1, SNAI2,
RAB40AL, AP1S1, P3H2, QARS, SDCCAG8, MT-ND5, IMPDH1, NPHP3, SRD5A3, CACNA1F, NDE1, ZNF469, TIMP3, INSR, PALB2, BMP2, NTRK1, FANCE, ZNF423, BTRC, CTLA4, BLOC1S6, ASXL1, COX6B1, RTEL1,
RLBP1, MT-TF, PORCN, MITF, NDN, TERT, SALL1, H19, SKI, NDUFA1, WDR35, BRCA2, GK, POLH, LBR, PRDM16, SPINT2, APC, STAMBP, GNE, USH2A, FOXRED1, SLC4A4, PAX2, RIT1,
SLC39A13, LCAT, HADHA, ADAMTS10, SEMA5A, PDE6G, CLCNKB, NDUFS6, TBX1, BMPER, ITM2B, RPGRIP1L, ARID1A, DSG4, NDUFS3, TACO1, LRP2, PLOD3, SOX11, ITGA8, ST3GAL5, DNM1L, FXN, PRPF8, NLRP1,
HESX1, LRRC8A, POMK, PAFAH1B1, CDKL5, CEP57, STAT4, SC5D, TCF4, RAD51C, LCA5, EIF2B1, CRYBA2, ERCC6, TMEM98, KRT83, ZNF592, MFN2, KCNJ2, GJC2, ANKRD11, TDRD7, VSX2, RDH5, PQBP1,
CRPPA, CAV1, CYP4V2, CHD7, PTH, FANCG, JAM3, ADAR, SPATA7, BBS10, ALG3, COA5, MMUT, RPE65, PHGDH, PHYH, HLA-B, ETFB, LYST, SDHA, CERKL, NMNAT1, GHR, PROM1, CD79B,
NDUFS2, GATA5, HEXB, FGF23, GNPTAB, CRYAB, DDX11, NHP2, ALOX12B, EXOSC3, COX10, EIF2B3, HIRA, FKRP, PAPSS2, TP63, CTSK, CHRND, STAT3, PRPF31, ABCB6, PRCD, INVS, TAP2, POU6F2,
SLC2A10, PTF1A, PIGO, BLOC1S3, DUX4, PSAP, B3GLCT, CEP164, B3GAT3, PTH1R, SNX3, GDF2, COL1A2, CNGA1, FANCB, APOC2, HRAS, ZFPM2, BPNT2, FLVCR1, LARGE1, NOD2, CDKN2A, GNA11, POR,
VLDLR, GNAS, RAD21, FGD1, LIMK1, TINF2, PMM2, WDPCP, TMEM67, SMS, MAK, SPRED1, SEM1, PCK1, KCTD1, ROM1, TMEM70, AHDC1, MAN1B1, TBX22, FLNA, PEX10, B4GALT7, NLRP3, CYP27A1,
POT1, NIPBL, YWHAE, TYRP1, CLN3, ATP1A3, SACS, CLIP2, RDH12, RAB3GAP1, ABCA1, BCAP31, RARB, COL5A1, KMT2D, PAX6, COL11A1, CYP7B1, STUB1, DST, MMP14, SOST, RPS19, CASK, KRIT1,
EPHX1, AUH, BCOR, CD151, SLC26A2, PEX3, ERCC4, ERCC2, MMP1, LRBA, PCARE, IDUA, SHANK3, CANT1, TCTN2, NDP, POLR1D, ARSA, RD3, BCS1L, SEMA3E, CNBP, PDZD7, NRAS, PRPS1,
BLNK, CPT2, NDUFV1, CLCN2, KIF21A, RNASEH2C, FGF10, POC1B, GBA1, ZIC2, ERCC1, UMPS, TTI2, MT-TP, DPM1, DDHD2, COX7B, PLP1, NDUFAF3, MT-TS2, SAMD9, CA2, MFSD8, SLC35A2, PSAT1,
SHH, TFAP2A, ARHGAP31, ADAMTS18, CC2D2A, COL9A2, NR4A2, FTL, GPC3, PTDSS1, MKKS, PET100, TUB, ATOH7, HSPG2, EBP, SCN8A, WDR19, IKBKG, FRG1, HSF4, TBL2, SOX2, MTAP, MCOLN1,
HLA-DPB1, ELP4, GUCY2D, AMPD2, SUCLA2, C1QTNF5, MT-TE, CRKL, ADAMTSL2, SIM1, COL7A1, FANCI, MT-CO2, OCRL, RNF216, CREBBP, CDK4, PEX6, SMC3, CFAP418, SOX3, SDHB, SDHC, CHN1, PNPLA1,
ELP1, EFEMP2, FAM111A, TBCE, UCHL1, CTNND2, TTC21B, TEAD1, TOPORS, WNT1, EIF2B5, B9D2, SLC39A4, HDAC6, STIM1, PRDM5, VHL, SEMA4A, NF2, CHST3, PCDH15, POLR1C, KIF1B, CCDC22, CLN6,
AAAS, AIPL1, POLG, MC1R, RAG2, NDUFA11, SOS1, ARNT2, TUBGCP6, ACY1, KLHL7, NSD1, B3GALNT2, B9D1, CLDN19, HDAC8, ABCD3, SUOX, INPPL1, HBA1, BFSP1, RAI1, VCAN, TBX4, PRPF4,
COL5A2, PLOD1, ORAI1, TNFRSF11B, DYNC2H1, EPHA2, ATP8A2, C19orf12, BCR, NDUFAF2, KCNJ13, LDLR, MID1, VIM, NEU1, COLEC11, FMR1, OPHN1, TGFBR2, TAT, DDX59, NR2F1, EPG5, ERBB3, PDSS1,
FGFR2, MFRP, DYNC2I2, CRYAA, PRPH2, PAX3, GP1BB, SCARF2, TRPM1, TUBB3, FREM1, NDUFA2, PRKAR1A, TERC, RAB27A, MAP2K1, TGFBR1, TNXB, GJA3, GALC, SNX10, SALL2, OPN1SW, RBM10, HEXA,
TYR, TMEM138, FOXC1, VPS13A, ZEB2, KL, MEF2C, NELFA, DOK7, SAG, PEX2, GCM2, HYLS1, NDUFAF6, HSD17B10, GDF6, TULP1, ESCO2, SEC23A, CRYBA4, LIPH, MEIS2, ITCH, TRAPPC9, TRPV3,
PPT1, EZH2, SH2B1, KRT10, NPHP4, KRT3, TPP1, STT3B, KERA, SDHD, CAPN5, COL11A2, COX20, SETX, NHS, EVC, TMCO1, HSD17B4, CTNNB1, KCNAB2, OPN1LW, SLC25A19, NBAS, RP1, PUF60,
DPYD, CNGB3, XPA, MANBA, MT-TK, SLC45A2, MVK, A2ML1, APOA1, SLC38A8, DHCR7, ETFA, STRA6, ARSL, FBN2, PGAP3, FGFR3, GLI3, LZTFL1, ADK, PDE6A, RAX, UFD1, IL12B, UBE3B,
FA2H, PRRT2, AKT1, LHX4, IFT80, NDUFB3, ABCC6, CRYBB1, NDUFA9, KRT1, KIZ, THOC6, GTF2IRD1, RNASEH2B, PITPNM3, PEX5, MT-TS1, SNRNP200, SF3B4, RAB18, GLE1, RBP3, TGFBI, WRN, MOCS2,
PDHX, RAB28, GABRD, MIR184, ARL2BP, GNAQ, NOP10, CCBE1, TMEM237, NDUFA12, HHAT, CEP290, FBXW4, DRD5, WT1, DNAI1, MAF, SLC19A2, CDKN2D, EFEMP1, KRT74, ATM, CDK5RAP2, THRB, CDH3,
GATA1, NDUFAF5, OPA3, NOTCH3, BTK, CTC1, AVP, AGK, RPL35A, LHX3, HERC2, WASHC5, FH, SURF1, ETFDH, PDE6B, TFG, IFIH1, PROS1, ACTB, IL1RAPL1, SLC37A4, ADGRV1, PIK3R2, CABP4,
MBD5, BFSP2, GNAT2, ALG8, HARS1, CA4, GRIA3, KIFBP, BMP1, SLC4A11, COL4A5, CLDN16, CRYBA1, GTF2H5, DDB2, DKC1, ALOXE3, CTNS, RMRP, ALDH18A1, PCYT1A, FREM2, SPG7, MTPAP, KIF7,
CLCN7, NALCN, SLC52A2, IL10, PHF6, VPS13B, CDKN2B, PHOX2A, GCDH, LPL, GUSB, ATXN3, JAG1, C4A, HSD11B2, MECP2, BBIP1, AGXT, TNFRSF11A, SLC12A6, BUB3, SMCHD1, CHL1, HCCS, MOGS,
CRX, ANKH, DLX5, DDR2, FLCN, POMGNT1, GPIHBP1, PLCG2, CRYGB, POC1A, ADA2, SLC33A1, MYH11, CCND2, CNTN4, KRT71, HPS5, MT-TH, BUB1B, GMPPB, ATP6V0A2, ZFYVE26, TBC1D24, LAMA1, SLC9A6,
TPI1, PRSS56, GMPPA, CDH23, NIN, COMT, SPECC1L, KLLN, PXDN, NF1, SIX6, RS1, RAF1, PPIB, SMPD1, MAP2K2, PTPN11, OCLN, SH3BP2, POMGNT2, DSE, FAM20C, MPV17, DHDDS, TACSTD2,
TTR, SMARCB1, NPHP1, ALMS1, B4GALNT1, GATA3, MOCS1, FANCD2, EIF2B4, CASR, BBS9, NDUFS7, GDF1, KIF11, ABCA12, KCNV2, PDGFB, ST14, ARL6, TRAPPC11, TGIF1, TMEM126A, SLC16A12, BBS7, AP3B1,
HGSNAT, MTTP, HPS4, SLC29A3, SMARCE1, FNBP4, KRT6B, USH1C, RRM2B, ATXN7, LMX1B, TBC1D20, CST3, COL9A3, WFS1, OSMR, ATR, BAP1, PDGFRB, TUBB2B, INPP5E, FANCC, PTPN22, RNASEH2A, IGBP1,
KAT6B, CRTAP, TSC1, GJA1, PIEZO2, C12orf57, PRRX1, ALPL, PIK3R1, TIMM8A, TLR4, TUBB4A, WDR81, STS, SH3PXD2B, DOCK6, FAM161A, VSX1, RPIA, CTSD, FANCF, LTBP2, LMNA, PRTN3, ZBTB20,
MASP1, KMT2A, AIRE, GUCA1A, SLC20A2, AP1S2, ZNF335, TCF12, SIL1, ABCD4, CISD2, COX15, NDUFAF4, CLP1, LEMD3, MGP, ATXN1, CNGB1, CDON, APOB, GPC4, FASTKD2, CTSA, CHM, DNMT3B,
MLPH, MTO1, FBN1, IGLL1, TRIM32, GSC, GORAB, STRADA, SALL4, LAMB2, UBIAD1, WNT5A, RECQL4, RXYLT1, ATP7B, HBA2, DYNC2I1, PSMB8, UBR1, ZEB1, CNTN1, MIPOL1, CHSY1, COQ2, ADAMTSL4,
FOXL2, PEX12, COL9A1, PTEN, MKS1, LRPPRC, PLEC, IRX5, IL11RA, RARS2, CLN5, FZD4, ERCC5, TWIST1, KRT16, POMT1, FGF20, MYH3, KDM6A, EDNRB, AGL, NIPAL4, DHODH, P3H1, SLC25A15,
TSC2, IDS, CACNA2D4, TCOF1, TMEM114, FOXE3, TUBA8, GALK1, CHMP4B, GUCA1B, DPAGT1, ALG1, TGM1, RPGRIP1, MLX, RUNX2, MEFV, PROKR2, ANK1, GBA2, FERMT1, FKTN, MT-ND4, NDUFS1, ELN,
PEX11B, TREX1, CRB1, PEX14, IFT172, CBS, BTD, SKIC2, DNAJC19, CHST14, MAFB, ALDH3A2, TWNK, CRYBB2, SOX9, SOX10, FSCN2, PGK1, NR2E3, PRPF3, ZBTB18, IMPG1, GGCX, MT-TL1, POU1F1,
TBX15, PDE6H, FANCA, ALX4, ASPH, RAB23, PYCR1, ATXN2, GALNTL5, ADAMTS2, PEX16, MYO5A, CCNQ, NT5C2, MYO7A, PROC, NDUFV2, RHO, GRN, KRT86, ETHE1, TGFB1, MT-ND6, KRT17, GALNT3,
KRT6A, DNMT1, FBXO31, ERCC8, TCIRG1, L2HGDH, COX14, TNFSF11, SMAD3, MT-ATP8, MYH9, ACVRL1, PAX1, HADHB, WRAP53, MT-ND2, GDF3, RP2, AGA, TCTN1, PAH, SLC16A2, BRAF, NKX2-5, PEX13,
CRYGC, NFIX, SUFU, OAT, ZMPSTE24, SPART, APOE, SAT1, CA8, GATA2, HGD, ARL13B, USH1G, GSS, NOTCH2, CD79A, SLC7A14, CRYGS, TBC1D7, FOXC2, LAMB1, OFD1, KCNQ1OT1, CHRNA1, RET,
COL4A4, CHEK2, OCA2, ABCA4, PNPLA6, NUP62, SNAP29, KDM5C, PIKFYVE, LRP5, MT-CO1, TAPBP, MAN2B1, PRPF6, POMT2, TRPV4, HBB, WNT3, GATA6, IDH3B, FBXL4, EIF2AK3, SETBP1, NUBPL, RNU4ATAC,
ACO2, MPLKIP, PLG, COL4A3, YAP1, OPA1, BRIP1, ACTA2, SNRPN, USB1, IGFBP7, ABHD5, AKT3, CLRN1, FRAS1, MED12, DMPK, MMACHC, TAP1, BBS12, EYA1, FBLN5, ZBTB24, FUCA1, IFT140,
ALDH1A3, SMARCA4, EOGT, RPGR, RBPJ, ALX3, CRYBB3, ATIC, RAX2, MPZ, CYP1B1, PANK2, AHI1, WNT10B, CBL, EIF2B2, IL23R, SLC25A4, BDNF, GFER, OPN1MW, MTRFR, ASAH1, FLII, COL2A1,
DPM2, TP53, DDC, TCF3, CDHR1, GJB3, DCHS1, CHST6, RAG1, TGFB3, PEX19, FAT4, DYRK1A, CITED2, MEGF8, NRL, PTCH2, PEX7, CHRNG, MT-ND1, HDAC4, ANTXR1, XYLT1, ABCC9, BAZ1B,
CRYGD, CTDP1, AMACR, XPC, SIX3, HPS6, GJB2, TFAP2B, ENG, DCN, GATA4, CIB2, FANCL, SAMHD1, RGR, MT-CO3, SMOC1, COL1A1, TSFM, NDUFA10, MT-TQ, OTX2, KRT81, IL12RB2, IMPG2,
RP9, ARID1B, COL27A1, CD19, LIG4, SMAD4, FAM111B, TMEM216, ALG2, ARX, MYD88, RB1, ARVCF, FGF5, PCNA, NME1, EPHX2, BMP4, UROS, NDUFAF1, TCTN3, GALT, TRAPPC2, CRBN, SCN1A,
RPS6KA3, UBE2A, TRIM37, BUB1, PDE6D, SLX4, SRCAP, GNPTG, TENM3, CNNM4, HYCC1, B3GALT6, POLR3A, SKIC3, PIK3CA, NDUFB9, SHOC2, PIGL, EHMT1, UROC1, EFNB1, UNC119, FANCM, GPR143, NDUFS4,
COL3A1, RBP4, RAPSN, MT-TW, DNM2, DTNBP1, IFT27, SMC1A, MERTK, ATRX, GJB6, NAA10, KRAS, HMGB3, EDN3, TNFRSF13B, PDE4D, HMX1, CDKN1C, TGFB2, HDAC9, CHMP1A, GLA, BBS5, ALX1,
BANF1, ABHD12, GRIP1, CSPP1, TBX2, GNPAT, LTBP4, SPG11, B3GNT1, MT-CYB, ZNF513, AMER1, MMP2, LAMA3, NSUN2, PDE6C

Set: abnormal eye morphology
A structural anomaly of the eye. (Human Phenotype Ontology, HP_0012372)
Link: http://compbio.charite.de/hpoweb/showterm?id=HP:0012372
